Organism: Homo sapiens
Source: Probes & Drugs

Targets (4):
- ADORA1 (adenosine A1 receptor): antagonist; biochemical pActivity 9.05; cellular pActivity 7.41
- ADORA2A (adenosine A2a receptor): antagonist; biochemical pActivity 6.71; cellular pActivity 6.71
- ADORA2B (adenosine A2b receptor): antagonist; biochemical pActivity 6.52
- ADORA3 (adenosine A3 receptor): antagonist; biochemical pActivity 6.2; cellular pActivity 6.2

Compound: LUF5981
